peptidyl-serine ADP-deribosylation
Gallus gallus, Gene Ontology annotations

The removal of ADP-ribose from ADP-ribosylserine.

Identifier: GO:0140290
Parent terms: is a protein de-ADP-ribosylation
Aspect: biological process
Evidence codes: IBA biological aspect of ancestor; IEA electronic annotation; ISS sequence or structural similarity

Genes annotated directly (1):
- ADPRHL2 (ADP-ribosylhydrolase like 2): involved in, IBA; IEA; ISS
